GO term: RNA polymerase III core binding
Species: Dictyostelium discoideum
Database: Gene Ontology annotations
Description: Binding to an RNA polymerase III core enzyme, a multisubunit eukaryotic nuclear RNA polymerase typically composed of seventeen subunits.
Identifier: GO:0000994
Parent terms: is a RNA polymerase core enzyme binding
Aspect: molecular function
Evidence codes: IBA biological aspect of ancestor

Genes annotated directly (1):
- maf1 (repressor of RNA polymerase III transcription): enables, IBA
